(1->6)-beta-D-glucan biosynthetic process
Nakaseomyces glabratus CBS 138, Gene Ontology annotations

The chemical reactions and pathways resulting in the formation of (1->6)-beta-D-glucans.

Identifier: GO:0006078
Synonyms: 1,6-beta-glucan anabolism; 1,6-beta-glucan biosynthesis; 1,6-beta-glucan biosynthetic process; 1,6-beta-glucan formation; 1,6-beta-glucan synthesis; beta-1,6 glucan anabolism
Parent terms: is a (1->6)-beta-D-glucan metabolic process; is a beta-glucan biosynthetic process
Aspect: biological process
Evidence codes: IEA electronic annotation

Genes annotated directly (2):
- KRE9 (Kre9p): acts upstream of or within, IEA
- KNH1 (Knh1p): acts upstream of or within, IEA
